Organism: Homo sapiens
Source: Gene Ontology annotations
Aspect: biological process
Evidence codes: IDA direct assay; IEA electronic annotation; TAS traceable author statement

Genes annotated directly (7):
- ADK (adenosine kinase): involved in, IDA PMID:40840445; IEA
- AUH (AU RNA binding methylglutaconyl-CoA hydratase): involved in, TAS PMID:29056341
- CLYBL (citramalyl-CoA lyase): involved in, IDA PMID:29056341; IDA PMID:40108300
- MAPDA (N6-Methyl-AMP deaminase): involved in, IDA PMID:40840445; IEA
- PGP (phosphoglycolate phosphatase): involved in, IDA PMID:27294321; IEA
- SUCLA2 (succinate-CoA ligase ADP-forming subunit beta): involved in, IDA PMID:40108300
- SUCLG1 (succinate-CoA ligase GDP/ADP-forming subunit alpha): involved in, IDA PMID:40108300

GO term: toxic metabolite repair
A cellular process that, through single- or multi-step enzymatic reactions, repairs toxic endogenous compounds, formed as by-products of primary metabolism, by converting them into useful metabolites.
Identifier: GO:0110052
Parent terms: is a metabolite repair; is a cellular detoxification
